Transcription factor: ZNF160 (zinc finger protein 160)
Species: Homo sapiens
Database: ChEA3 tissue library, hematopoietic
Content: genes co-expressed with the factor in samples of this tissue

Co-expressed genes (300):
GS1-594A7.5, AC010184.1, RP3-405J10.2, ZNF772, LCE2A, ELOBP1, CRIP1P4, RP11-80H5.5, RPL12P48, PAXBP1P1, MTND4LP2, DSPP, MTCO3P8, CH17-472G23.1, MTND4P2, SLC26A7, OR2G1P, WBP2P1, RP11-200A13.3, PGLYRP4, MTND3P2, RP11-356M17.1, BFSP1, RP11-545J16.1, MTCO1P8,
TNFSF14, RP11-361M10.3, RPL17P41, RP11-487I5.4, TRBV5-6, DNAAF9, MTATP6P18, SKIL, STON2, C1orf56, MTCO2P8, KIAA0232, TRBJ1-1, ZNF182, DGKQ, GAPDHP19, QRICH1, ZNF969P, AC009238.6, EEF1A1P8, ALG1L11P, MROH7-TTC4, NPEPPS, PSMC1P11, RPL5P5,
PIGR, MTCYBP21, RPS17P13, BECN1, ARID3B, DIRC3, MTND2P4, HHATL, TIPARP, HTR1B, TMEM121B, ERN2, BUD13P1, TMEM191C, ID2, ACSF2, AC005795.1, RP11-269M20.1, MTND1P2, RP11-179D22.1, RP11-618P13.1, CYP4F12, TMPRSS11D, RP4-560B9.4, TTC31,
AC083875.2, AL031601.4, AP000648.6, RP11-144O23.22, RGPD5, NDUFA3P3, CTD-2192J16.15, RP11-606P2.1, TNNT2, KLHL29, CLEC2B, ANXA13, GAPDHP67, TRAJ45, TRAJ46, IGLV3-2, EEF1A1P9, CCL4, TRAJ47, PSMC1P1, RP3-341D10.1, MYL10, KBTBD2, SYCP2L, JAK3,
LLNLF-187D8.1, CCDC40, IGF1R, EEF1A1P11, KLF17, PPP1CB, EEF1A1P19, AC145212.1, RP11-250H24.6, NOS2P3, CTD-2021A8.3, AC073464.7, EPHA1, MIDEAS, CENPCP1, PEAR1, PPP1R3B, CLDN18, RPL7P9, RP11-345J4.1, RP11-15G8.1, RP11-588L15.1, EEF1A1P22, ANGPT2, CHRD,
AC083939.1, NUPR2, PRKN, AQP11, EEF1A1P6, DUSP2, FSHR, LASP1NB, TSC22D2, TCF23, TRPV3, COMMD3-BMI1, LEP, RPL3P3, AC005281.1, MKRN3, EEF1A1P4, PPIAP2, SLCO1B3, RP11-181D18.4, UAP1, MCTP1, DDX50P1, MOGAT3, RPS3AP26,
RP1-278E11.3, RPL7P6, ACSL4, EEF1A1P13, SCIN, S1PR1, AC079250.1, OR13I1P, RP11-568K15.1, SMKR1, ACTG1P18, KCNH8, LDLRAD1, TRPM4, CATSPERB, FAM163A, RPL31P20, XCL2, HTR2A, TUBGCP4, ARPC2, TCEAL1, TNF, MRPL37P1, RSPH6A,
GS1-257G1.1, MLLT3, PGBD5, Z97634.3, CTRC, PRR27, KASH5, RP1-296G17.3, RPS27P22, EEF1A1P29, CHRNA7, C10orf95, SNRPCP4, RP11-386M24.1, ZNF610, SPAG17, HERC2P8, A1BG, MYADML, PSMD10P2, C1QTNF6, SYP, ANGPT4, GLULP4, CCDC8,
RP11-467L19.8, TPT1P12, CHST6, FER1L4, XX-CR54.1, CD109, AL132640.1, EEF1A1P7, AC112497.1, RPL7P1, RP11-927P21.9, RPS3AP6, PCMTD1P7, AC254952.1, MCHR2, ZBTB37, HERC2P5, TTC22, NEDD8-MDP1, RPL3P7, RGS22, ZNF382, DNAJB1P1, CNST, PTGR2,
PDXK, OSBPL2, RAB36, EEF1A1P14, RP11-553P9.1, MIR9-1HG, RPL23AP2, CA5A, GSTM3, GZMH, LRRTM2, ISL2, TBC1D12, USHBP1, CFAP251, TAS2R4, FTLP6, ARK2C, GRM7, SPATA17, TPRKBP2, RP1-40G4P.1, PRELP, IQANK1, RPP14,
NPHP3, C4BPA, LLPH, RPS11P7, GLB1L3, RP1-34L19.1, TK2, GBP6, RP11-133L14.2, ZNF624, LRRC74B, RP11-617J18.1, ASB18, FOXI3, ZKSCAN5, RP11-139K1.2, RANBP9, RP11-69L16.5, RHCG, RSPH10B2, RP11-153M7.1, ARL2BPP4, GPLD1, ADRB3, CASKIN2,
SPRED3, ZNF843, SLC51A, PCMTD1, IGSF1, ALDH1L1, NPFFR1, RP11-355O1.7, ABCC6, RPL10AP3, SLC47A1, SLC25A16, S100A16, YAF2, CENPC, TMEM150B, LGI1, TMEM184A, STX8, RPL21P119, R3HDM2, CMB9-22P13.1, RP11-58E21.1, TACC2, GSG1
